# TE159T

Organism: Homo sapiens
Source: Harmonizome dataset CCLE Cell Line Gene Expression Profiles
Set type: cell line
Association: gene-cell line associations by differential expression of gene across cell lines
Measurement: gene expression by microarray

disease: rhabdomyosarcoma (Cell Line Ontology, CLO_0009292)

High expression (358):
SFRP2, GREM2, PRG4, CPXM2, CRLF1, THBS4, LRRN4CL, PRELP, NTM, LRP1, SSC5D, OMD, ZNF575, SYNE1, COL8A2, DOK1, RABGEF1, COMP, ELN, MN1, GK2, RUSC2, PLA2R1, SMPD1, TBC1D19,
BMERB1, VMO1, PLPP3, SHISAL1, SFRP1, ERCC6, FGF7, PGBD3, HSPB6, PRRT1, C17orf67, SGCD, NPR3, NFATC4, COL15A1, WBP1L, ZBTB4, TNFSF12, SCFD2, CACNA1C, SIX2, CTIF, SNX9, HEBP2, MEF2A,
WDR87, MRGPRF, HSPB7, GLIS2, VSIR, SIDT2, MFAP5, CALCOCO1, CD81, CHRDL2, ARSB, KRTAP1-3, PHLDB1, IGFBP4, CYB5D2, PEAK1, LRRC2, FZD1, PAM, P4HA3, HSPG2, EBF2, INSL5, ZNF295-AS1, ZNF804B,
STATH, PRRX2, LRP10, SCARA5, SIX1, MARVELD1, BDNF, SPATA25, SFRP4, ENG, LAYN, LTBP2, FREM3, IL17D, GALNT5, ITGB5, CNTN3, VASN, FMOD, ITPRIP, CDIPT, PENK, MEDAG, PIP5K1C, PLCD1,
BOC, ANKRD29, HEPACAM, SKI, FNDC1, ARL6IP5, PTGIS, ASB17, ATOH8, ACOT12, PODN, ISLR, LHX8, NR4A1, TK2, EFEMP2, AK1, RBPJ, TRH, MKX, FCRLB, NGF, FAM43A, PLPP1, LOC100506834,
HGSNAT, NPR2, PHETA2, SLC2A4, SSTR1, C11orf24, ITGBL1, FANK1, ECM2, LOC100507165, CERCAM, SNX33, SERTAD2, NGEF, IDUA, GBF1, ZBTB47, LOC100505784, FLRT2, LPAR1, COPZ2, MIR22HG, SGCB, LOXL3, RTN4RL1,
RAI2, SLC2A13, SLC12A4, C1QTNF1, SH3BGRL3, TBCK, OAF, HECW2, COL1A2, COL16A1, FAM217A, APPL2, GSTM5, ADH1B, FER1L6-AS1, APBB1, FOSB, KRT33B, ASPN, RECK, RSPO2, BST1, SMAD7, MXRA8, LTBP3,
CAMTA2, SNED1, DDAH1, UBE2F, GPR101, KAZALD1, TIMP1, PCOLCE2, NMT2, XG, VGLL3, CNGA3, GNA14, CDO1, MXRA7, IL33R, ANGPTL2, GAS6, EPHA5, RGMB, KIAA0513, FAM181A-AS1, FBN1, COL6A2, OMP,
ECRG4, ADAMTS2, CEP126, ITGA10, MEOX2, OPN1SW, PEA15, ESM1, NAALADL2, NXPH3, BACE1, STAMBPL1, PTGS1, ADCY9, GNPTG, FAM20A, OXT, STOML1, EHD2, FGF2, FLG, IFFO1, NEGR1, TSPAN11, B4GALT4,
C11orf87, LHFPL6, INSYN2A, CYP1B1, FBXL7, MFGE8, SEC24D, TEX36, LRRFIP2, ABL1, FGF1, ATP6V0E1, COL5A3, LINC00597, SNX21, FAM114A1, ANKRD18A, ZNF80, PHF1, ADAMTS1, ANKH, ARSA, POMT1, UBXN6, PCYOX1,
CATSPERD, SLC31A2, NKAPL, GPX8, FAM8A1, TGFB3, KRTAP2-2, DKK2, GLT8D1, MTMR10, PRRX1, TEK, KIAA0825, RBMS1, KCNMA1, SERINC1, TIMP3, IGFBP6, GRIA3, FGL2, SUSD5, NFIX, STC2, SUMF1, ATP8B2,
TMEM132B, KCNB1, OR1G1, RMDN2, RTEL1-TNFRSF6B, PAPPA2, ZNF521, PRRT3, TRAV16, NR1D1, LINC00545, OLFML1, SGMS2, G6PC1, TMEM184B, EFHD2, NLGN4Y, JCAD, MAP3K3, CYB5R3, HTRA1, C11orf68, ACTRT3, TWIST2, TOR1B,
NR3C2, RASL12, TMEM200A, KCNK2, A4GALT, C3orf18, PKD2, SPMAP2, ZNF469, CMYA5, RAB3B, NDEL1, SLIT3, ESYT3, SVEP1, OLFML2B, WTIP, FAM171B, CBLN3, INMT, SLC13A4, FBXL9P, ANTXR2, AQP1, PLCE1,
CLEC14A, NR4A2, COX7A1, KIF7, SASH1, RAB11FIP5, HEG1, GOLM2, KLF4, CFAP184, ABI3BP, ADIRF, TMTC1, LMF2, LAMA2, CRAT, PDGFRA, CYP2U1, LOC100507389, MASP1, ERLEC1, SOCS5, TMEM59L, LGI1, HDLBP,
DKK3, ANKRD28, AHNAK, MMP2, MRC2, GPR68, SERPINF1, TAFA5

Low expression (499):
PFDN6 RGSL1 SLC7A3 HEATR9 KIR3DL1 DUS4L MIX23 LBR ORC2 PDCD2L KRT85 MTFP1 TFRC OR5L2 PLEKHG7 TFAM FAU GNL3L MRPL11 NONO FMNL1 CYRIB TSPOAP1 CSF2 LSM2
KCNH3 ZC3H8 TRAV8-3 C3orf22 BLK PNPT1 CFP MYH7 MTF2 HOXB1 HNRNPH1 ACP4 LSM7 VHL NOCT MYORG SRSF1 NOLC1 PSMB3 RPS19 CWF19L1 RENBP HOXD11 DEFB123 FASTKD4
CD2AP CBLN2 NPPA SEM1 RPL38 RPS24 TMEM177 GTPBP3 ZNF101 SAAL1 MED18 NUP210P1 PPFIA3 ABCA7 PRUNE1 ATAD5 DDX18 PPAT TINCR MRPL30 SLIT1 TPD52 RPL11 GTF2A1 SAFB
IGFL1 TOMM22 CREB3L4 U2AF1 NUDT21 AP1G2 USH2A LOC340357 MAGOH CCDC138 SNHG20 MRPS23 JPT2 SPRR3 MRPS7 SLC29A1 H4C7 SSBP1 DHX35 LARP4 TUBD1 HMGCR RPL30 UBAP1L SH3BP1
ALYREF TSSK6 SNRPD3 PSORS1C1 GRK1 TMEM170A HAND1 MRPS9 CEP131 UPF3B RCC1 DKC1 SF3B6 IQCB1 ABT1 AUNIP RPL35A AIFM1 SIRAL2 FKBP4 PPIF INHA COIL NOPCHAP1 PGAM5
MSL2 RPS6KA1 COX6C SYN3 GRHL1 SGF29 EFCC1 GEMIN2 PDHA2 ZBTB9 RPS16 DNASE1 SCNN1B DCUN1D1 RBM48 PRMT1 SNRPF ZNF786 ZNF644 TXLNG LINC00326 RPS21 VPREB1 SNHG1 SLC22A9
RBIS FAM171A2 WDR89 DGCR5 NLRP12 COX7C MRTFB FANCC WDR74 C12orf76 FAM215A CLNS1A FKBP6 GART LSM14B PSMA3 ANP32A HEATR3 ATF2 SPATC1 SLIRP SLC35F2 U2SURP POLR2I POLD1
PTGES3 CDH23 GPX5 EXOSC5 C8orf44 TMEM132A MYBL2 LSM6 SYNGR2 RCE1 SNORA72 ATXN7L3B SFXN4 SSPOP SNHG10 TRIM14 MED6 MARCHF9 BRIX1 VGF OR12D2 RGS14 FBL MRPL22 LINC00427
BAX HIRA SCD KCTD19 IL19 RPL8 RBM15 NUP155 MRPL3 PIGA IMMP1L HMGCS1 LOC100507461 ATP23 TIPE1 TMEM225 MRPS30 ATP5PO RAMP3 MRPS12 SEBOX TAF8 TTYH2 SMIM5 LRRC4C
MRPS5 IMMT TSEN54 WDR12 TNFRSF18 C16orf46 GGA2 TIGD2 BCKDHA GTF2E1 AATF LOC284933 ELANE LMTK2 MRPL42 MTMR4 COX5B SLC5A6 EIF2S3 SNRPB RSPH14 CD244 C19orf48P RPL23 ATL2
EXOSC2 NSUN4 DSN1 TRAF2 SLC5A9 REL AHCY DARS2 MIF HTR3C PIK3CB SSRP1 SELENOI LOC441601 COX7B PPY SULT4A1 NACA TET3 AFF1 TIMM50 STK4 RPS3 EXOSC3 TMTC4
HNRNPF TRA2B RTN4RL2 CHD7 LRRC55 CHKA LMNB1 WFDC8 NMNAT3 CSTF2 ASB2 NAA40 SASS6 SLC25A5 CTRB2 PPP1CA SNRPD2 CPSF4 TOP1MT EOMES ILF2 TRAP1 MIOS PRPF38A PATE1
RFC5 GGCT RAB11FIP1 UQCRC1 KRTAP1-1 KIFC1 NFYA TRMT112 LBX1 SRSF2 MMAB CCT3 F12 SLC25A34 DDX55 PSMB2 HDAC1 CSNK2A1 FREY1 GZMH POT1 PRIM1 WDR18 NSMCE2 RMND5A
WNT10A PAFAH1B3 EBP LY6G6E TICRR SRSF9 COX8A MAIP1 INTS14 LOC100129917 NTSR1 FLAD1 MRPS18A NDUFB9 ILF3 ERG28 PFDN2 LOC284837 CCT2 FATE1 RFC4 LOC100507480 FAM199X HNRNPCL1 OGFOD2
MRPL58 STOML2 PTCHD1 UNC5A NDUFV1 LRIG2 UBE2I DHRS11 GUF1 LIN52 HAUS7 PHEX ACHE PRKAR2A FOXN1 RFC2 ZNHIT3 ATP5MC2 PSMD11 WDR75 TWNK EBI3 RPA3 POLG2 GCH1
SUN3 PNN SMARCC1 SREBF2 DHODH SKP2 DEPDC1B ZP2 PCCB RFWD3 CRYAA ZNF79 MAP3K1 CRYBB3 ZNF138 PSMA6 LIAS ACTR5 NMD3 AKAP1 HMGB2 LAMP3 DNA2 METTL17 SHF
CACNA1S POLR3K FAAP24 HNRNPM HSP90AB1 CYC1 DBF4 EWSR1 FREM1 ACP1 DDX3X POLR1H MYF6 PQBP1 FFAR1 PSMD8 LINC01618 EPB41 CDC45 SALL4 C6orf52 TAF4B ZNF146 LSM4 EFTUD2
RSKR DCST2 RIF1 FIGNL1 OPRD1 RAB6A XTBD1 CDC42SE1 MRPL21 CEP72 RNF151 BICDL2 MCM3AP-AS1 PARP1 LOC100506083 TKT KNOP1 MRPS34 MRPS26 CDK8 SH2B2 SRSF10 CDC25C MED30 PAXIP1
ADAMTS12 NFXL1 HMHB1 CRYGA CEP95 CST9L OSBPL9 DCAF7 OXNAD1 APH1A MCF2L MTG1 DRC10 RAD54B SNRPA RAD51C LCE1B USP21 DIO3 SPATS2 MAPRE1 ACP6 ASPNAT NPM1 STIP1
MRS2 CNOT6 PLG BZW2 GINS1 ATIC SLC22A13 PPM1G RACK1 MCM7 FOXD2 CD53 GSR PDE1B FBXL6 CD5 NOP58 SLC51B RSPO4 GRM4 C9orf163 CIAO2A MUTYH RLF
